LncRNA-HIT
Homo sapiens, LncTarD

Targets, other relation (1):
- ZEB1 (zinc finger E-box binding homeobox 1): Non-small cell lung cancer, interact with protein, cell migration(+);cell invasion(+); PMID 27790864
